Kinase: STK10 (serine/threonine kinase 10)
Species: Homo sapiens
Database: KEA3, GTEx.coexp library
Content: genes co-expressed with the kinase across GTEx samples

Co-expressed genes (300):
DOK2, CD40LG, ADGRE2, SLA2, CD2, CARD19, TREM1, NCKAP1L, CEACAM3, SP110, CCR5, ADGRG5, P2RY8, RNF149, AOAH, CD244, MCTP2, CD6, ADAM8, CD300A, LILRA1, CORO1A, NRROS, MICB, LRRC25,
NLRC3, SIGLEC7, EOMES, TLR6, NCR3, ITGAM, PARVG, TSPAN32, ACAP1, ARRB2, PIK3R5, HBA2, SASH3, FASLG, LSP1, LY86, SCML4, MYD88, RGS19, ADGRE5, GRK6, IL16, IFI30, GRK2, KLRF1,
MYO1F, SLC15A3, CASP8, ZAP70, TIGIT, TAGAP, CD33, RASAL3, DHX34, IFNAR2, ATG16L2, RHOG, SPI1, ZNF831, ARID3A, LCP1, NFKBID, APOBEC3D, DOK3, SLFN12L, USP4, CD101, NCF2, ITGAL, KLRB1,
VAV1, GNGT2, PPP1R18, LCK, ARAP1, JAK3, PTPRCAP, CD3E, LCP2, SELPLG, SAMD3, WAS, NCF1B, SYTL3, ARHGAP15, IGFLR1, STK4, CD300E, KLRD1, CCDC88B, NCF1, PRF1, HBB, SIRPB1, HLA-B,
CMTM7, SHISAL2A, UBASH3A, TBX21, SH2D1A, TNFSF8, ADGRG3, CD3G, ITGB2, ZNF394, RINL, TYK2, SNX20, LTB, SEPTIN1, GPSM3, CARD9, LST1, INPP5D, ITGAX, CD300LF, FMNL1, CD7, COTL1, PDE6G,
MOB3A, LINC02481, APOBR, ANKRD44, IL2RB, TMC8, LILRB3, DOCK8, KLRK1, SIRPG, PYHIN1, DENND1C, CYBA, CORO7, TNFRSF9, LAX1, PLEK, LPAR2, MYO1G, TNFRSF1B, FGD3, KCNA3, ARID3B, IL27RA, SIGLEC14,
KLRG1, ICOS, CLEC7A, ITGB2-AS1, CD3D, UNC13D, DOCK2, CRTC2, TRAT1, MEFV, ARHGAP4, GRAP, LAPTM5, CERKL, CCR1, GRAP2, SIPA1, AKNA, SIT1, C5AR2, ITK, CYTIP, RNASEK, UNC119, LIMD2,
CEACAM21, HAVCR2, RUBCNL, CFP, OSCAR, CD300C, CYTH4, PATL2, LYN, PIK3CD, PRAM1, CYBB, TSPOAP1-AS1, RIPOR2, PTPN6, HCAR3, S100Z, CTSS, TOP3A, HLA-A, PCED1B-AS1, GIMAP2, TASL, SAP25, IL12RB1,
LINC00861, TRAF3IP3, RHOH, ELL, PTPN22, WIPF1, LY9, GPR65, IKZF1, CR1, ELF4, SKAP1, SLAMF6, LAT2, TBC1D10C, CD5, PSTPIP1, STK17B, PLCB2, SH2D2A, FGR, CD96, BIN2, APOBEC3G, TYROBP,
ZNF101, C5AR1, SCLT1, GPR132, CD247, PIK3CG, CD37, GMIP, SP140, GZMM, PELATON, RIN3, TXK, IL10RA, CD8B, MAP4K2, PSMB9, FCRL6, ISG20, ARHGAP30, MFNG, IL2RG, CD86, RPS6KA1, TCF7,
PADI4, FCN1, CXorf38, HCLS1, HSH2D, THEMIS2, RHOF, ADGRE3, TGFB1, CD300LB, ARHGAP45, LINC00528, HCST, ZDHHC18, CD53, MX2, ARHGEF1, CRLF3, NCR1, ARAP1-AS2, LILRB2, CARD11, GZMK, ARHGAP9, FERMT3,
DEF6, ARHGAP25, RAC2, TBXAS1, PILRA, RUNX3, PTPRC, BTK, ST8SIA4, CTSW, RNF166, PTPN7, C11orf21, RAB8A, CCR4, ANXA2R, PSMB8-AS1, FYB1, ZBP1, RELT, ABI3, UCP2, NCF1C, TMIGD2, APBB1IP
